Organism: Arabidopsis thaliana
Source: Gene Ontology annotations
Aspect: cellular component
Evidence codes: IEA electronic annotation

Genes annotated directly: located in, IEA (15):
AT1G15370 AT1G30630 AT1G52360 AT1G60970 AT1G62020 AT1G79990 AT2G21390 AT2G34840 AT3G09800 AT3G15980 AT4G08520 AT4G31480 AT4G31490 AT4G34450 AT5G05010

GO term: COPI-coated vesicle membrane
The lipid bilayer surrounding a COPI-coated vesicle.
Identifier: GO:0030663
Synonyms: COPI coated vesicle membrane
Parent terms: is a Golgi-associated vesicle membrane; is a coated vesicle membrane; part of COPI-coated vesicle
Child terms with annotated genes: COPI vesicle coat (15)
